# RAD21 A549 hg19 (part 2 of 2)

Organism: Homo sapiens
Source: Enrichr library ENCODE TF ChIP-seq 2015
Set type: target genes near binding peaks of a transcription factor in ChIP experiments
Resource: http://genome.ucsc.edu/ENCODE/downloads.html

Genes, continued:
LYPLAL1, LYSMD3, LYST, LZIC, LZTR1, M6PR, MACROH2A2, MAFA, MAFB, MAGEL2, MAGI3, MALAT1, MALL, MAML2, MAML3, MAMLD1, MAN2A1, MAN2C1, MANSC1, MAP1B, MAP1LC3B, MAP1LC3C, MAP2, MAP2K1, MAP2K7,
MAP3K20, MAP3K4, MAP3K5, MAP4K4, MAP4K5, MAP7, MAPK14, MAPK1IP1L, MAPK7, MAPK8IP3, MAPKBP1, MAPT, MARCHF2, MARCHF5, MARCHF7, MARF1, MARK2, MARVELD2, MAT2A, MAT2B, MATN2, MB, MBTPS2, MC3R, MCFD2,
MCIDAS, MCM10, MDFIC, MDM2, MDP1, MED11, MED12L, MED13, MED13L, MED14, MED23, MEF2D, MEGF10, MEGF8, MELTF-AS1, MERTK, MESP1, MESP2, MEST, MESTIT1, MET, METAP1, METAP1D, METTL15, METTL16,
METTL21A, METTL23, METTL2A, METTL5, MEX3B, MGARP, MGAT5B, MGC12916, MGC14436, MGRN1, MGST3, MICAL2, MICAL3, MICU1, MIEN1, MIF4GD, MINPP1, MIR100HG, MIR1181, MIR1238, MIR124-3, MIR1243, MIR1245A, MIR1245B, MIR1252,
MIR1260B, MIR129-1, MIR130A, MIR1322, MIR141, MIR145, MIR148B, MIR153-1, MIR1538, MIR1539, MIR1915, MIR1915HG, MIR193A, MIR202, MIR22, MIR2861, MIR3131, MIR3148, MIR3155A, MIR3155B, MIR3185, MIR320B1, MIR3613, MIR3654, MIR3663,
MIR3925, MIR3960, MIR4253, MIR4323, MIR449C, MIR4500HG, MIR4505, MIR4514, MIR4515, MIR4531, MIR4536-1, MIR4672, MIR4677, MIR4687, MIR4695, MIR4709, MIR4724, MIR4756, MIR4757, MIR4782, MIR4787, MIR484, MIR567, MIR589, MIR601,
MIR614, MIR615, MIR638, MIR708, MIR759, MIR770, MIRLET7I, MISO1, MKLN1, MLF2, MLH1, MLKL, MLL4, MLLT1, MLLT3, MMAA, MMGT1, MMP10, MMP17, MMP28, MNAT1, MND1, MOB2, MOB3B, MORC4,
MORF4L2, MORN3, MOV10, MPZL1, MRC2, MRGPRG-AS1, MRGPRX4, MROH5, MROH8, MRPL1, MRPL11, MRPL17, MRPL33, MRPL34, MRPL38, MRPL39, MRPL58, MRPS12, MRPS28, MRPS33, MRPS34, MRPS6, MSL1, MSX2, MT1DP,
MTERF1, MTF1, MTFR1, MTHFD1L, MTHFS, MTIF2, MTM1, MTMR4, MTMR6, MTNR1A, MTRES1, MUC1, MUCL1, MVP, MXD1, MXI1, MYC, MYCL, MYCN, MYH16, MYH7B, MYLIP, MYLK4, MYO10, MYO18A,
MYO1B, MYO1D, MYO1E, MYO7A, MYOCD, MYOF, MYOM3, MYRF, MZT2B, N4BP2, NAA20, NAA50, NABP2, NAE1, NALF1, NANOS2, NAP1L1, NAPA, NBN, NBPF10, NCALD, NCBP2, NCBP3, NCEH1, NCKAP1,
NCKIPSD, NCOA3, NCOA7, NCOR1, NCOR2, NDE1, NDST3, NDUFA6, NDUFAB1, NDUFAF4, NDUFAF6, NDUFB10, NDUFB6, NDUFC2, NDUFC2-KCTD14, NECAB2, NECAP2, NECTIN1, NECTIN2, NEDD4, NEDD4L, NEK1, NEK3, NEK5, NEK7,
NEMF, NES, NETO2, NEURL2, NEURL3, NEXMIF, NFAT5, NFATC4, NFE2L2, NFKB2, NFKBIL1, NHEJ1, NHLRC1, NHS, NHSL2, NIBAN2, NIP7, NIPAL1, NIPAL3, NKAIN2, NKX3-1, NLE1, NMB, NME1, NME1-NME2,
NME9, NMNAT1, NMT2, NMUR1, NOB1, NOG, NOL11, NOL3, NOL9, NOLC1, NOM1, NOP10, NOXA1, NPAT, NPC1, NPDC1, NPFF, NPPC, NPR1, NPR3, NPY1R, NPY2R, NR0B1, NR1H3, NR2C1,
NR2F1-AS1, NR4A1, NR4A3, NR6A1, NRDC, NRG1, NRN1L, NRP1, NRTN, NRXN2, NSG2, NSL1, NSMCE3, NSMCE4A, NT5C, NT5C2, NTAQ1, NTN4, NTRK2, NUB1, NUBPL, NUCB1, NUDT15, NUDT17, NUDT22,
NUDT3, NUDT8, NUMBL, NUP205, NXN, NXPH3, NYAP1, OCIAD2, OCRL, ODAD1, ODR4, OGFRL1, OGG1, OGT, OIP5, OLFML2B, OLFML3, OLMALINC, OMA1, OPN5, OPTN, OR2A14, OR2L13, ORC2, OS9,
OSBPL3, OSR2, OTOP2, OTUD3, OVCA2, OXR1, OXTR, P2RX4, P3H4, P4HA1, P4HTM, PA2G4, PAFAH2, PAGR1, PAIP2, PAK1, PAK1IP1, PAK6, PAN2, PANK2, PARD6B, PARK7, PARL, PARM1, PARP14,
PARP16, PARP3, PARP9, PATZ1, PAWR, PAX5, PBXIP1, PCBD2, PCBP2, PCCB, PCDH1, PCDHA1, PCDHA11, PCDHA12, PCDHA13, PCDHA3, PCDHA4, PCDHA5, PCDHA7, PCDHA8, PCDHAC1, PCDHB10, PCDHB11, PCDHB14, PCDHB15,
PCDHB18P, PCDHB2, PCDHB5, PCDHB6, PCDHB7, PCDHGA1, PCDHGA10, PCDHGA11, PCDHGA12, PCDHGA2, PCDHGA4, PCDHGA5, PCDHGA7, PCDHGB1, PCDHGB3, PCDHGB5, PCDHGB7, PCDHGC3, PCGF1, PCNA, PCNP, PCNX1, PCP4, PDE3A, PDE5A,
PDE9A, PDGFC, PDGFD, PDGFRA, PDGFRL, PDIA5, PDK2, PDLIM1, PDLIM5, PDRG1, PDS5A, PDS5B, PDSS2, PDXK, PDZD9, PEG10, PELI2, PELO, PEPD, PER2, PERP, PEX5, PFN2, PGAP4, PGBD2,
PGCKA1, PGM2L1, PGPEP1, PHACTR4, PHAX, PHKG1, PHLDA1, PHLPP1, PHTF2, PIERCE1, PIERCE2, PIEZO1, PIGC, PIGF, PIGL, PIGO, PIK3CA, PIK3IP1, PINK1, PINX1, PIP5K1C, PIR, PITPNM1, PKN1, PKN3,
PKNOX2, PKP4, PLA2G4A, PLAU, PLAUR, PLCB1, PLCB3, PLCD3, PLCL2, PLD1, PLD5, PLEC, PLEKHA5, PLEKHA6, PLEKHA7, PLEKHA8, PLEKHA8P1, PLEKHG2, PLEKHJ1, PLGRKT, PLK1, PLK2, PLK3, PLOD2, PLOD3,
PLPP3, PLPP6, PLS1, PLXNA2, PLXNB3, PMEPA1, PMPCB, PMS2, PNMT, PNPLA6, PNRC1, PODXL, POFUT3, POLDIP2, POLI, POLM, POLQ, POLR1F, POLR2C, POLR2D, POLR2J4, POLR3A, POLR3B, POLR3E, POLR3H,
POM121L2, POMK, PON2, PON3, POP7, POU2AF3, POU2F1, POU2F2, PPARD, PPFIBP1, PPFIBP2, PPIB, PPIF, PPIL4, PPM1F, PPM1H, PPM1J, PPME1, PPP1CB, PPP1R14A, PPP1R3B, PPP1R3C, PPP1R7, PPP1R9A, PPP2CB,
PPP2R2A, PPP4R2, PPP5C, PPP6R1, PPP6R2, PPRC1, PRAME, PRDM1, PRDM16, PRDM4, PRDM8, PRDX5, PRELID2, PREP, PRICKLE1, PRICKLE2, PRICKLE3, PRICKLE4, PRIM2, PRIMA1, PRKAA1, PRKAB2, PRKAG1, PRKCA, PRKCG,
PRKCQ, PRLR, PRMT1, PRMT2IP, PRMT5, PRMT7, PRND, PRNT, PROKR1, PRPF18, PRPF38B, PRPF4, PRPF40B, PRPF6, PRRC2C, PRSS12, PRSS23, PRSS30P, PRSS35, PRSS48, PRXL2C, PSCA, PSD3, PSEN2, PSMB1,
PSMB4, PSMB7, PSMC3IP, PSMC4, PSMD3, PSMD6, PSMD8, PSMD9, PTBP3, PTDSS2, PTGS2, PTH2R, PTK6, PTP4A1, PTPN14, PTPN18, PTPRE, PTPRK, PTPRM, PTPRU, PTRHD1, PUM2, PXDNL, PXN, PXT1,
PXYLP1, PYGB, PYGO2, PYROXD1, QDPR, QPCT, QPCTL, QRFP, QRICH1, R3HCC1, RAB10, RAB11A, RAB11FIP3, RAB13, RAB1A, RAB23, RAB27A, RAB27B, RAB29, RAB2B, RAB30, RAB32, RAB3A, RAB3IP, RAB5IF,
RAB6A, RAB8A, RAB8B, RAC3, RAD1, RAD51D, RAD52, RADIL, RAI1, RAI14, RALA, RALB, RAMP1, RAP1GDS1, RAPGEF3, RARB, RARRES1, RARS1, RASD1, RASGEF1A, RASGEF1C, RAVER2, RBBP5, RBIS, RBKS,
RBM15B, RBM17, RBM19, RBM24, RBM4, RBM45, RBM47, RBM4B, RBMS3, RBX1, RCAN2, RCOR2, RCVRN, RDH10, RDH5, REEP5, RELT, REPS1, RERG, REV1, RFC2, RFFL, RFK, RGL2, RGMA,
RGMB, RGPD5, RGPD8, RGS17, RGS20, RGS9, RHCG, RHOC, RHOF, RHOG, RHOQ, RHOT2, RHOV, RICTOR, RIGI, RIIAD1, RIN1, RIN2, RIOK1, RIPOR3, RMC1, RND2, RND3, RNF146, RNF150,
RNF19A, RNF215, RNF216, RNF216P1, RNF224, RNF43, RNF7, RNLS, RNU4ATAC, ROM1, ROPN1L, ROR1, RP9P, RPGR, RPL10A, RPL18A, RPL26, RPL26L1, RPL27, RPL32P3, RPL36A, RPL36A-HNRNPH2, RPN2, RPP25L, RPP30,
RPP40, RPRM, RPS26, RPS27L, RPS29, RRAGA, RRAGB, RRH, RRM2, RRP8, RRP9, RRS1, RSAD1, RSF1, RSKR, RSPO2, RTL9, RTN4R, RTN4RL1, RTTN, RUFY4, RUNDC1, RUSC1-AS1, RUSC2, RWDD3,
RYR2, RYR3, S100A1, S100A10, S100A3, S1PR3, SAA3P, SAAL1, SACK1D, SALL4, SAMD4A, SARAF, SARS2, SAT1, SATB2, SBK2, SCAF11, SCAF8, SCAI, SCAND1, SCAP, SCARA5, SCARB1, SCARNA2, SCARNA20,
SCG2, SCGB1C1, SCGB2A1, SCGB2A2, SCN2A, SCN3A, SCN8A, SCNN1G, SCO2, SCRN2, SDC1, SDF2L1, SDHAF1, SDHC, SDK1, SDK2, SEC11A, SEC14L1, SEC22B, SEC24B, SEC31B, SEC61A2, SECISBP2, SEL1L3, SELENOM,
SELL, SEMA3C, SEMA3E, SEMA3F, SEMA4B, SEMA5B, SENP3, SENP3-EIF4A1, SEPHS2, SEPSECS, SEPTIN4, SEPTIN7, SEPTIN9, SERPINE1, SERPINE2, SERTAD3, SEZ6L2, SF3A2, SF3A3, SF3B1, SFR1, SFRP4, SGCE, SGK1, SGMS1,
SGMS2, SGPL1, SGPP1, SH3GL1, SH3GL3, SH3GLB2, SH3KBP1, SH3RF1, SHB, SHLD1, SHROOM1, SIK1, SIK2, SIK3, SIPA1L3, SIRT5, SIX5, SLC10A3, SLC12A2, SLC12A2-DT, SLC12A9, SLC13A5, SLC14A1, SLC14A2, SLC16A14,
SLC17A5, SLC18B1, SLC19A2, SLC20A1, SLC20A2, SLC22A23, SLC23A3, SLC25A1, SLC25A15, SLC25A19, SLC25A22, SLC25A45, SLC25A5, SLC25A5-AS1, SLC25A51, SLC26A2, SLC26A5, SLC26A6, SLC27A4, SLC29A3, SLC2A4, SLC2A8, SLC30A5, SLC33A2, SLC35B1,
SLC35D2, SLC35E4, SLC35F3, SLC36A1, SLC37A4, SLC39A13, SLC39A14, SLC39A8, SLC43A2, SLC44A1, SLC4A8, SLC4A9, SLC52A3, SLC5A10, SLC5A3, SLC60A2, SLC61A1, SLC6A4, SLC6A6, SLC7A6OS, SLC9A1, SLC9A4, SLC9A7, SLC9C1, SLC9D1,
SLIRP, SLIRP-OT1, SLIT3, SLITRK2, SLITRK6, SMAD3, SMAD6, SMAGP, SMARCC2, SMCO4, SMG1, SMG7, SMG7-AS1, SMIM13, SMIM14, SMIM19, SMIM29, SMIM5, SMIM8, SMPD4, SMTNL2, SNAI1, SNAI2, SNAPC5, SNAR-G1,
SNHG11, SNHG20, SNHG5, SNORA52, SNORD124, SNORD126, SNORD139, SNORD1C, SNORD32B, SNORD50A, SNORD50B, SNORD83A, SNRPC, SNRPD1, SNRPE, SNUPN, SNW1, SNX10, SNX15, SNX17, SNX18, SNX19, SNX29, SNX3, SNX8,
SOAT1, SOCS1, SOCS2, SOCS3, SORCS2, SORL1, SOX13, SOX15, SOX9, SP3, SPAG1, SPAG9, SPART-AS1, SPAST, SPATA20, SPATA31E1, SPATA41, SPCS3, SPECC1, SPEF1, SPEF2, SPEG, SPG11, SPG7, SPICE1,
SPIN1, SPIN3, SPNS1, SPOCD1, SPOCK1, SPPL2A, SPR, SPRED1, SPRED2, SPRY2, SPRY4, SPRYD7, SPSB2, SPTB, SPTLC3, SRD5A3, SRGAP1, SRP9, SRSF12, SRSF9, SRXN1, SSBP1, SSBP2, SSNA1, ST20,
ST3GAL5, ST6GALNAC2, ST8SIA1, STAG1, STAG2, STAM2, STARD10, STARD8, STAT3, STAT6, STAU2, STBD1, STEAP1, STEAP2, STIM1, STIM2, STK10, STK17A, STK32B, STK38, STK38L, STPG1, STUM, STX10, STX16,
STX16-NPEPL1, STX18, STX3, STX6, STX8, STXBP1, STXBP3, STYK1, SUCO, SUDS3, SUFU, SUGT1P3, SULF2, SUMF2, SUOX, SVIL, SVIP, SWAP70, SYCE3, SYCP2L, SYMPK, SYNE2, SYNM, SYS1, SYS1-DBNDD2,
SYT12, SYT17, SYTL2, TACR1, TAF1, TAF12, TAF15, TAF1C, TAF5L, TAFA2, TAMM41, TANGO6, TAOK2, TARBP1, TAS1R1, TASOR2, TATDN3, TBC1D21, TBC1D25, TBC1D4, TBC1D8, TBCA, TBCE, TBL1X, TBL2,
TBX1, TBX10, TBX3, TBX6, TCAF1, TCAM1P, TCEA2, TCF12, TCF7L1, TCF7L2, TCHP, TCIM, TCTN3, TDP2, TDRD7, TEDC1, TEKT4, TELO2, TESK2, TEX261, TEX55, TFAM, TFAP2C, TFAP4, TFE3,
TFEB, TFPI2, TGFA, TGFB1, TGFB2, TGFB3, TGFBR2, TGM2, THAP10, THBD, THBS1, THBS3, THOC6, THSD7A, TIMCC, TIMM22, TIMM44, TIMP2, TINF2, TIPARP, TIPARP-AS1, TIPE2, TIPRL, TJP1, TLCD1,
TLCD4-RWDD3, TLE3, TLE4, TLL2, TLR1, TLR10, TLR3, TLR6, TM4SF18, TM4SF4, TM7SF3, TMBIM1, TMBIM4, TMBIM6, TMC5, TMC7, TMCO4, TMCO6, TMED5, TMEM105, TMEM106C, TMEM114, TMEM116, TMEM131L, TMEM134,
TMEM14B, TMEM150A, TMEM158, TMEM167B, TMEM17, TMEM170A, TMEM179B, TMEM184A, TMEM185B, TMEM192, TMEM216, TMEM230, TMEM238, TMEM250, TMEM260, TMEM263, TMEM266, TMEM267, TMEM272, TMEM31, TMEM39A, TMEM41A, TMEM45A, TMEM50B, TMEM51,
TMEM51-AS1, TMEM60, TMEM63A, TMEM65, TMEM67, TMEM80, TMEM82, TMEM92, TMEM95, TMEM97, TMPO, TMSB15A, TMSB4X, TMT1B, TMTC2, TNFAIP3, TNFAIP8L2-SCNM1, TNFRSF10A, TNFRSF10A-DT, TNFRSF10D, TNFRSF14, TNFRSF21, TNNI2, TNNT3, TNPO1,
TNPO3, TNR, TOB1, TOB2P1, TOMM20L, TOMM22, TOMM40L, TOMM6, TONSL, TOR2A, TOX4, TP53, TP53BP1, TP53BP2, TP53I3, TP53INP2, TPBG, TPD52L1, TPD52L2, TPGS1, TPH2, TPI1P2, TPK1, TPM1, TPM4,
TPPP3, TPR, TPST1, TPTE2P6, TRABD2A, TRADD, TRAM1, TRAM2, TRAPPC2L, TRAPPC3, TRAPPC5, TREX1, TRIB1, TRIB2, TRIM13, TRIM45, TRIM47, TRIM5, TRIM59, TRIM65, TRIP10, TRIP4, TRMO, TRMT112, TRNT1,
TRPC4, TRPC4AP, TRPC7, TRPT1, TRPV2, TSC22D2, TSC22D3, TSEN54, TSFM, TSHR, TSLIG3C, TSPAN12, TSPAN16, TSPAN17, TSPAN6, TSPYL4, TSR2, TTC13, TTC19, TTC21B, TTC23L, TTC31, TTC33, TTK, TTLL1,
TTLL3, TTLL4, TTPAL, TUBB2A, TUBE1, TUT7, TWF2, TWIST1, TWSG1, TXNRD1, TYRO3, TYSND1, TYW3, U2AF1, U2AF1L4, U2AF2, UBE2D3, UBE2E3, UBE2G1, UBE2L6, UBE2Q1, UBE2W, UBE4B, UBL7, UBQLN2,
UBR7, UBTD2, UCHL3, UCP2, UFSP2, UGCG, UGDH, UGT2B7, ULBP3, ULK3, UMODL1-AS1, UNC50, UNC5CL, UNKL, UPK1B, UPK2, UQCC2, UQCC4, UQCR11, UQCRC1, URB2, URM1, USF2, USH1G, USO1,
USP12, USP2, USP3, USP39, USP42, USP43, USP48, USP53, USPL1, UST, UTP3, UTP6, VASP, VCF2, VCL, VDR, VEGFA, VEGFC, VESTAR, VEZT, VKORC1, VMA12, VMO1, VNN3P, VPS13C,
VPS18, VPS26A, VPS26C, VPS35L, VPS36, VPS37D, VPS4A, VPS8, VSIR, VSTM2L, VSX1, VTA1, VWA2, VWDE, WASF1, WDFY2, WDR11, WDR13, WDR19, WDR38, WDR41, WDR54, WDR73, WDR87, WDR89,
WFDC10A, WNT1, WNT11, WNT2B, WNT7A, WNT9A, WRAP73, WWTR1-AS1, XDH, XKR9, XPC, XPR1, XTBD1, XXYLT1, XYLB, YAP1, YARS2, YKT6, YOD1, YTHDC2, YTHDF1, YWHAG, YWHAQ, ZBBX, ZBED3,
ZBTB10, ZBTB11, ZBTB33, ZBTB43, ZBTB45, ZC3H12C, ZC3H12D, ZC3H7B, ZCCHC18, ZDHHC1, ZDHHC8BP, ZEB1, ZEB1-AS1, ZEB2, ZEB2-AS1, ZFAND4, ZFAND5, ZFAND6, ZFHX4, ZFP14, ZFP36L1, ZFP36L2, ZFP62, ZFTA, ZFX,
ZFYVE9, ZGPAT, ZKSCAN3, ZMYM6, ZNF114, ZNF20, ZNF200, ZNF205, ZNF212, ZNF219, ZNF221, ZNF224, ZNF230, ZNF234, ZNF25, ZNF250, ZNF251, ZNF268, ZNF274, ZNF277, ZNF282, ZNF3, ZNF34, ZNF341, ZNF354A,
ZNF394, ZNF398, ZNF41, ZNF417, ZNF425, ZNF436, ZNF438, ZNF462, ZNF491, ZNF554, ZNF611, ZNF616, ZNF644, ZNF646, ZNF668, ZNF674, ZNF703, ZNF708, ZNF746, ZNF747, ZNF764, ZNF765, ZNF767P, ZNF778, ZNF783,
ZNF786, ZNF789, ZNF833P, ZNF843, ZNHIT1, ZNHIT2, ZNHIT6, ZNRD2, ZNRF1, ZNRF2, ZPBP, ZSCAN25, ZSWIM7, ZZZ3
